# Lysophosphatidic Acid LPA5 Signalling

Organism: Rattus norvegicus
Source: SMPDB, Enrichment Map gene sets
Note: members projected from human orthologs

Genes (7):
Lpar5, Srf, Akt1, Plcb1, Itpr1, Gnb1, Adcy1

Identifier: SMP0063757
